protein-arginine N-methyltransferase activity (GO:0016274)
Homo sapiens, miEAA, GO Annotations indirect mature

microRNAs (112):
hsa-let-7e-5p, hsa-miR-101-3p, hsa-miR-106b-5p, hsa-miR-1207-5p, hsa-miR-122-5p, hsa-miR-1236-3p, hsa-miR-1245b-5p, hsa-miR-1249-5p, hsa-miR-1260b, hsa-miR-128-1-5p, hsa-miR-128-2-5p, hsa-miR-1295b-3p, hsa-miR-1295b-5p, hsa-miR-1296-3p, hsa-miR-143-5p, hsa-miR-149-3p, hsa-miR-15a-3p, hsa-miR-15a-5p, hsa-miR-15b-5p, hsa-miR-16-5p, hsa-miR-17-3p, hsa-miR-181a-5p, hsa-miR-181b-5p, hsa-miR-181c-5p, hsa-miR-181d-5p,
hsa-miR-1827, hsa-miR-184, hsa-miR-1909-3p, hsa-miR-1912-3p, hsa-miR-194-3p, hsa-miR-195-5p, hsa-miR-19a-3p, hsa-miR-21-5p, hsa-miR-223-3p, hsa-miR-25-3p, hsa-miR-26a-5p, hsa-miR-26b-5p, hsa-miR-27a-3p, hsa-miR-27b-3p, hsa-miR-27b-5p, hsa-miR-30a-5p, hsa-miR-3130-5p, hsa-miR-3131, hsa-miR-3135a, hsa-miR-3135b, hsa-miR-3142, hsa-miR-32-5p, hsa-miR-320a-3p, hsa-miR-346, hsa-miR-361-3p,
hsa-miR-3652, hsa-miR-3688-3p, hsa-miR-378a-5p, hsa-miR-3914, hsa-miR-3919, hsa-miR-421, hsa-miR-424-5p, hsa-miR-4283, hsa-miR-4297, hsa-miR-4330, hsa-miR-4430, hsa-miR-4436a, hsa-miR-4453, hsa-miR-4482-5p, hsa-miR-4495, hsa-miR-451b, hsa-miR-4538, hsa-miR-4700-3p, hsa-miR-4717-5p, hsa-miR-4728-5p, hsa-miR-4756-3p, hsa-miR-4763-3p, hsa-miR-497-5p, hsa-miR-5000-3p, hsa-miR-504-3p,
hsa-miR-5093, hsa-miR-542-5p, hsa-miR-543, hsa-miR-5581-5p, hsa-miR-5591-3p, hsa-miR-564, hsa-miR-5693, hsa-miR-5698, hsa-miR-5704, hsa-miR-574-3p, hsa-miR-611, hsa-miR-617, hsa-miR-6499-3p, hsa-miR-6505-3p, hsa-miR-6515-3p, hsa-miR-6721-5p, hsa-miR-6722-3p, hsa-miR-6734-3p, hsa-miR-6742-5p, hsa-miR-6757-5p, hsa-miR-6777-5p, hsa-miR-6785-5p, hsa-miR-6797-5p, hsa-miR-6808-5p, hsa-miR-6838-5p,
hsa-miR-6877-5p, hsa-miR-6883-5p, hsa-miR-6889-5p, hsa-miR-6893-5p, hsa-miR-6895-5p, hsa-miR-7112-5p, hsa-miR-877-3p, hsa-miR-891a-3p, hsa-miR-92a-3p, hsa-miR-92b-3p, hsa-miR-940, hsa-miR-96-5p
